TG(22:5(7Z,10Z,13Z,16Z,19Z)/24:0/22:5(7Z,10Z,13Z,16Z,19Z))
Homo sapiens, Harmonizome dataset HMDB Metabolites of Enzymes

Link: http://www.hmdb.ca/metabolites/HMDB55822
Set type: metabolite
Association: protein-metabolite associations by manual literature curation
Measurement: association by literature curation

Genes (34):
APOA1 APOA4 APOA5 APOB APOC3 APOE CD36 CEL CES1 CETP CPT1A CPT1B CPT2 DGAT1 DGAT2 LIPA LIPC LIPE LIPF LIPG LPL MGLL MOGAT1 MOGAT2 MOGAT3
MTTP P4HB PLB1 PNLIP PNLIPRP1 PNLIPRP2 PNPLA3 PNPLA4 SLC27A1
